# PD082901

Organism: Homo sapiens
Source: Probes & Drugs

Targets (4):
- ATR (ATR checkpoint kinase): biochemical pActivity 5.32
- MTOR (mechanistic target of rapamycin kinase): biochemical pActivity 9.34; cellular pActivity 9.32
- PIK3CA (phosphatidylinositol-4,5-bisphosphate 3-kinase catalytic subunit alpha): biochemical pActivity 7.0
- PIK3CG (phosphatidylinositol-4,5-bisphosphate 3-kinase catalytic subunit gamma): biochemical pActivity 6.83
